negative regulation of lamellipodium morphogenesis
Sus scrofa, Gene Ontology annotations

Any process that stops, prevents or reduces the frequency, rate or extent of lamellipodium morphogenesis.

Identifier: GO:2000393
Parent terms: is a negative regulation of developmental process; is a negative regulation of lamellipodium organization; is a regulation of lamellipodium morphogenesis
Regulates: negatively regulates lamellipodium morphogenesis
Aspect: biological process
Evidence codes: IEA electronic annotation

Genes annotated directly (2):
- ARPIN (actin related protein 2/3 complex inhibitor): involved in, IEA
- KANK1 (KN motif and ankyrin repeat domains 1): involved in, IEA
